GO term: central nervous system development
Species: Macaca mulatta
Database: Gene Ontology annotations
Description: The process whose specific outcome is the progression of the central nervous system over time, from its formation to the mature structure. The central nervous system is the core nervous system that serves an integrating and coordinating function. In vertebrates it consists of the brain and spinal cord. In those invertebrates with a central nervous system it typically consists of a brain, cerebral ganglia and a nerve cord.
Identifier: GO:0007417
Synonyms: CNS development
Parent terms: is a system development; is a animal gross anatomical part developmental process; part of nervous system development
Child terms with annotated genes: ventral midline development (1); brain development (288); microglia differentiation (5); spinal cord development (29); central nervous system morphogenesis (4); central nervous system maturation (2); preganglionic parasympathetic fiber development (7); central nervous system neuron differentiation (71); central nervous system segmentation (1); astrocyte differentiation (16); oligodendrocyte differentiation (28); establishment of blood-brain barrier (3); vertebrate eye-specific patterning (1)
Aspect: biological process
Further genes annotated only to more specific terms: 335
Evidence codes: IBA biological aspect of ancestor; IEA electronic annotation

Genes annotated directly (3):
- CHD7 (chromodomain helicase DNA binding protein 7): involved in, IEA; IBA
- ADGRA2 (adhesion G protein-coupled receptor A2): involved in, IBA; IEA
- RELN (reelin): involved in, IEA; IBA

Genes annotated directly: involved in, IBA (41):
ACAN APLP2 APP BCAN CAPG CYP26A1 CYP26B1 CYP26C1 DSCAM DSCAML1 ECRG4 EMX1 EMX2 GBA2 GSN GSX1 HAPLN1 HAPLN2 HAPLN3 HAPLN4 HTT MARCKS MARCKSL1 MNX1 NCAN
NOTO SCIN SMO SOX6 SZT2 TPP1 VAX1 VAX2 VCAN ZEB1 ZEB2 ZIC1 ZIC2 ZIC3 ZIC4 ZIC5

Genes annotated directly: involved in, IEA (39):
ANKLE2 THOC6 PROX1 CNTNAP1 SHH NHLH1 DCLK2 DCLK1 ALDH5A1 DCX PROX2 ARNT2 ZBTB16 CNTNAP2 SOX9 SH3GL3 COX7B ROBO1 DNER SH3GL2 SPTBN1 SEMA6B EIF2B4 DMBX1 PAX8
PAX6 DHX30 ID3 EIF2B2 COL2A1 ELP3 EIF2B3 PTPRZ1 B3GNT5 NRCAM NHLH2 SH3GL1 VPS13B ALDH3A2
